nutrient utilization: abnormal (5'-S-methyl-5'-thioadenosine)
Saccharomyces cerevisiae S288C, Saccharomyces Genome Database phenotype annotations

Parent terms: is a nutrient utilization: abnormal

Genes whose perturbation gives this phenotype (4):
- MEU1 (S-methyl-5-thioadenosine phosphorylase): null, classical genetics, unable to utilize methylthioadenosine as substitute for methionine in auxotrophic background PMID:18625006
- UTR4 (putative acireductone synthase UTR4): null, classical genetics, unable to utilize methylthioadenosine as substitute for methionine in auxotrophic background PMID:18625006
- MDE1 (methylthioribulose 1-phosphate dehydratase MDE1): null, classical genetics, unable to utilize methylthioadenosine as substitute for methionine in auxotrophic background PMID:18625006
- ADI1 (acireductone dioxygenase (Ni2+-requiring)): null, classical genetics, unable to utilize methylthioadenosine as substitute for methionine in auxotrophic background PMID:18625006
